Organism: Homo sapiens
Source: miEAA, miRPathDB GO Biological process mature

microRNAs (7):
hsa-miR-17-5p, hsa-miR-185-5p, hsa-miR-877-5p, hsa-miR-223-3p, hsa-miR-744-5p, hsa-miR-128-3p, hsa-miR-27a-3p

microRNA set: regulation of autophagy of mitochondrion
